Set: Hereditary Nephritis
Species: Homo sapiens
Database: Harmonizome dataset DisGeNET Gene-Disease Associations
Link: https://www.disgenet.org/browser/0/1/0/C0027706
Set type: disease
Association: gene-disease associations curated from genetic association studies
Measurement: genetic association by data aggregation from genome-wide association and other genetic association studies

Genes (9):
ACE, B3GAT1, COL4A2, COL4A3, COL4A4, COL4A5, FCGRT, MYH9, ZNF185
